Gene list: PMC10354099-41392 2023 1487 MOESM6 ESM.xlsx-Table S5 DEG List-shATF1 4 UP
Species: Homo sapiens
Database: Enrichr library Rummagene signatures
Study: PMC10354099
Set type: gene sets mined from supplementary tables of open-access papers
Resource: https://rummagene.com/

Labelled up (618):
ITPRIPL2 PMAIP1 CAPRIN2 KLF4 LMTK3 PDE2A GOLPH3L NELL2 GPATCH3 CTF1 SEMA3B LAMA4 COMMD3 POU6F1 SNCG CDR2L CHEK2 EIF2AK3 IGFBP1 PNPLA3 NMNAT2 LONRF3 NFKB2 DHRS4 FBXO27
PLEKHH1 ISG20 RIGI SH3TC2 GPR158 NUTM2D PGGHG CPEB3 GPR153 ATP8A1 RBM47 ENTPD7 THNSL1 TNFRSF14 TTLL3 ORAI3 FBXL8 TTC28 PDIA5 ACP6 RMDN2 FASN ACCS MR1 PLXDC2
SECTM1 SUSD5 PKIB CYB5D2 IGSF1 CARD9 RFX5 ID2 STARD4 TM7SF2 REEP6 PARP14 RTN2 PYROXD2 CLU ZNF341 PDIA3 EVI2B PARM1 SDF2L1 WNT10B MISP NEK8 AQP3 FSIP2
TMEM150A PROS1 CCDC78 IFITM3 TMEM263 JUP ALDH3B1 E2F5 BFSP1 ANXA2R TRIM6 BAMBI TSPAN13 KCTD6 IGFBPL1 ENDOV PARP10 NPDC1 CD302 JMJD4 ABCA2 TM4SF1 ENPP2 ANKMY1 TACSTD2
CD55 TMEM129 SYTL1 NRG2 SORL1 FRAS1 WFS1 NRP1 PNRC1 TARBP1 COL1A1 NYNRIN FGGY MPZL2 ZNF804A SEMA3A DHRS4L1 RSPH3 DFFB MDK PRDM11 NEDD9 FUBP1 ARHGEF3 H2BC5
CABLES1 NOTCH3 KLF13 RUFY3 ASIC3 F11R KRT19 SEMA3C KCNK1 SVIL REC8 IL18 MTMR3 GRB10 ARMCX4 PTPRS NMI NEIL1 DHX58 VSTM2L HEXA TCN2 PDCD4 RABAC1 FGFR4
LNX1 NOXA1 GRAMD2B ZNF449 USO1 AMMECR1 H2AC8 LAMB2 TBXAS1 ITPK1 CADPS2 FBXW4 ASPHD1 SATB1 LURAP1L ZNF518A ZNF467 TST SLC25A45 ADAMTS1 RASD1 CD276 STK32A PSTPIP2 PPP1R1C
RNPC3 CPEB2 ADGRF5 NUTM2G CKB ZC3HAV1 OSR1 CGNL1 FNDC3A ZFHX2 NTN4 SHC3 PAFAH2 SYTL2 CCDC149 APOLD1 NRROS KIAA1217 ATF5 PCDH18 DDX60 MLPH CNST DYSF MEX3B
KALRN SIL1 TMEM50B SCD CLIC3 IFIT3 DNAJB4 SPDEF SGPP2 PDIA4 LAT2 SMPDL3A MICB GBP1 ARHGAP42 UBN2 SYT1 CCDC71L ARL5B ISG15 EPHA4 HERPUD1 TBC1D2 SLC49A3 PCDHGB7
ZNF169 IFI44 GALNT5 FABP6 LIMD1 MEIS3 PDGFRL NFKBIZ B3GNT3 ARF4 NIPSNAP1 DHRS3 SLAMF7 PTP4A3 CLBA1 DLG4 IL17RC LOX CAVIN2 MNT COL12A1 LRRC27 HYOU1 NUTM2B L3MBTL1
PSD4 SIGIRR ERC2 CLIP4 TCP11L2 JAG2 CORO6 INPP5D MXRA8 LMNTD2 LDAF1 ARC TRANK1 LDLR ATOH8 PLXNA2 COPG1 CRELD1 HSF4 HEMK1 RAB43 MEIS1 SEMA3E SLCO3A1 CYTH2
SYT17 MYO15B HERC6 DOCK3 DKK1 NUDT8 GMPPA FRAT1 DNAJB9 TMEM231 RBKS CITED2 ADAMTS9 PLEKHA7 CCDC102A ACBD4 CATSPERT NFKBIL1 SEC31B DAW1 BTD ADGRD1 PSAP CSPG4 TNFAIP3
ULBP1 DUSP1 H2AC4 MANF FAS APOL4 PARP9 MUC5B SIX2 ARMCX2 SACK1H NUTM2A APOL1 RAB27B AGAP2 TMEM135 RHPN1 TNS4 NR4A2 LTBP4 PCDH7 WNT5A YPEL2 FSTL3 AMT
ABTB2 COL8A1 FMOD SLC27A3 GALNS AMH HELB HSCB HACD1 TMEM144 GOLT1B TMTC1 SEC24D SQOR AHNAK2 FHIT SYVN1 RASEF CXXC4 BMP1 NFATC4 ALKBH2 MEIS3P1 BBS12 ATOSB
MX2 SLC25A53 CBY2 HMOX1 ARMC5 ACVRL1 NUTM2F IFIT1B RPL36A DHRS4L2 SERINC2 P2RX6 CNTNAP1 TCAP AGR2 CDC42BPG SEC13 TLL2 STING1 ARHGAP24 CYP27B1 TAPBPL GBP3 RAPGEFL1 D2HGDH
PCBD1 SEMA3D TCEAL9 CTSD APOBEC3F IFITM10 TAF12 KAZALD1 PSTK TOM1 INSIG1 TLR3 SEC24C FOXP2 HSPG2 OXLD1 ARSG NUTM2E ARMH4 HSD17B6 NPTXR SCN2A APOL2 PLEKHA4 FST
FN1 SARDH GBP2 ABCA3 SEZ6L2 MAP3K12 WNK3 CERS4 CDH11 RAD50 SNPH ABCC3 CANX OAS1 FOXA1 SLC67A1 SAMD9L LIMS2 IDUA CCNA1 STAT5A IGFBP6 IFIT2 SLC16A5 HOMEZ
NINJ2 MAST4 UBE2L6 CSF1 GALNT10 SCN1B CA11 SMIM14 PLEKHG5 SERPINI1 PYM1 RTN1 CRLF2 CPT1C OBSCN GPSM3 CAVIN3 TRPM4 CORO2B PAN2 IFI44L BICC1 COL5A2 NAV1 NPR2
ZCWPW1 LIPA DOC2A B3GAT3 GEM ULBP2 ADAP1 PTH1R FAM43A IGSF9 GLI2 DNAJB11 OASL MT2A EPCAM FRMD3 CBLN3 FBXL13 FOXO4 PRR22 LIPG HS6ST3 CILP2 SPTBN2 NEBL
TPM2 MGAT4A ULBP3 CHSY3 MICA CMKLR2 CHN2 SYBU HBP1 PLA2G6 PLEKHA2 ADAMTS7 ZHX2 ZNF503 ASB9 L3HYPDH PIK3R3 SPOCK1 MEGF6 ZNF438 HSP90B1 SDHAF4 GALNT18 ATP2A3 CHRDL1
GAA PPIC MST1R GLUL SREBF1 DECR2 ACOX2 MFGE8 SULT1C2 COBL NR4A1 COQ8B PIP5KL1 SH3BP5 ADCY6 MINAR1 WIPI1 SELENOM ZNF397 DENND3 NDUFA13 NPEPL1 EPS8L1 ERCC6 ETFRF1
BBC3 APOBEC3D NKIRAS1 APOBEC3G DISP2 CYB561 DEPTOR SPTBN5 FBN1 ZNF521 ERI2 LGR4 PAQR6 DISC1 IFI35 PLPP4 ABCA1 NLRC5 MYOM3 GPR37 KCNQ3 FZD4 XKR8 CUEDC2 PLAT
SLFN5 OTUD1 MT1X PLXNC1 ST8SIA4 DNAH2 GPER1 PLPP5 CYP2J2 ZBTB47 COIL DDIT3 ABHD4 SLC24A1 APOBEC3B CLDN3 MPST APOBEC3H PLPP3 ARMCX1 IP6K2 SPRED3 TMEM63C MX1 HYAL3
MATN2 PXDN TUBB4A HSP90B2P PSMB9 APOL6 NRP2 NAGPA MYH15 MEIS3P2 APOL3 PRR16 FGFBP3 STEAP3 SALL2 TENT5A NOS3 SBK3 ST14 OSBPL7 HCN2 GOLGA5 TBC1D8B NDST1 IGF2R
IFIH1 EFEMP1 IL18BP ADAMTS17 SHFL RPS6KA2 RNF103 TMEM184A TMEM45A MVP PCMTD1 AVPI1 SLC2A10 IFIT1 N4BP2 CALCOCO1 MZF1 IFITM2
